CRA_11092
Homo sapiens, Probes & Drugs

Targets (5):
- F10 (coagulation factor X): biochemical pActivity 4.47
- F2 (coagulation factor II, thrombin): biochemical pActivity 4.96
- PLAT (plasminogen activator, tissue type): biochemical pActivity 4.54
- PLAU (plasminogen activator, urokinase): biochemical pActivity 7.96
- PLG (plasminogen): biochemical pActivity 5.96
